GPCRs, Class A Rhodopsin-like(Homo sapiens)
Homo sapiens, Harmonizome dataset WikiPathways Pathways 2014

Link: http://www.wikipathways.org/instance/WP455_r81793
Set type: pathway

Genes (259):
ACKR2, ACKR3, ACKR4, ADORA1, ADORA2A, ADORA2B, ADORA3, ADRA1A, ADRA1B, ADRA1D, ADRA2A, ADRA2B, ADRA2C, ADRB1, ADRB2, ADRB3, AGTR1, AGTR2, APLNR, AVPR1A, AVPR1B, AVPR2, BDKRB1, BDKRB2, BRS3,
C3AR1, C5AR2, CCKAR, CCKBR, CCR1, CCR10, CCR3, CCR4, CCR5, CCR6, CCR7, CCR8, CCR9, CCRL2, CHRM1, CHRM2, CHRM3, CHRM4, CHRM5, CMKLR1, CMKLR2, CNR1, CNR2, CX3CR1, CXCR1,
CXCR2, CXCR3, CXCR4, CXCR5, CYSLTR1, CYSLTR2, DRD1, DRD2, DRD3, DRD4, DRD5, EDNRA, EDNRB, F2R, F2RL1, F2RL2, F2RL3, FFAR1, FFAR2, FFAR3, FPR1, FPR2, FPR3, FSHR, GALR1,
GALR2, GALR3, GHSR, GPER1, GPR12, GPR15, GPR161, GPR17, GPR171, GPR173, GPR174, GPR18, GPR19, GPR20, GPR21, GPR22, GPR25, GPR27, GPR3, GPR31, GPR32, GPR34, GPR35, GPR37, GPR37L1,
GPR39, GPR4, GPR45, GPR50, GPR52, GPR6, GPR63, GPR65, GPR68, GPR75, GPR83, GPR85, GPR87, GRPR, HCAR1, HCAR3, HCRTR1, HCRTR2, HRH1, HRH2, HRH3, HTR1A, HTR1B, HTR1D, HTR1E,
HTR1F, HTR2A, HTR2B, HTR2C, HTR4, HTR5A, HTR6, HTR7, LHCGR, LOC100996758, LOC101060233, LPAR4, LPAR5, LPAR6, LTB4R, MAS1, MAS1L, MC1R, MC2R, MC3R, MC4R, MC5R, MCHR1, MLNR, MTNR1A,
MTNR1B, NMBR, NMUR1, NMUR2, NPBWR1, NPBWR2, NPFFR1, NPFFR2, NPY1R, NPY2R, NPY4R, NPY5R, NPY6RP, NTSR1, NTSR2, OPN1LW, OPN1MW, OPN1MW2, OPN1SW, OPN3, OPN4, OPRD1, OPRK1, OPRL1, OPRM1,
OR10A4, OR10A5, OR10H1, OR10H2, OR10H3, OR10J1, OR11A1, OR12D3, OR14J1, OR1A1, OR1A2, OR1C1, OR1D2, OR1D5, OR1E1, OR1E2, OR1F1, OR1G1, OR1I1, OR1Q1, OR2A4, OR2AG1, OR2B2, OR2B3, OR2B6,
OR2C1, OR2D2, OR2F1, OR2F2, OR2H1, OR2H2, OR2J2, OR2J3, OR2S2, OR2T1, OR2W1, OR3A1, OR3A2, OR3A3, OR3A4P, OR5F1, OR5I1, OR5V1, OR6A2, OR6B1, OR7A10, OR7A17, OR7A5, OR7C1, OR7C2,
OR8B8, OR8D2, OXTR, P2RY1, P2RY10, P2RY11, P2RY12, P2RY13, P2RY14, P2RY2, P2RY4, P2RY6, PRLHR, PTAFR, PTGDR, PTGDR2, PTGER1, PTGER2, PTGER3, PTGER4, PTGFR, PTGIR, RGL4, RHO, RRH,
SSTR1, SSTR2, SSTR3, SSTR4, SSTR5, SUCNR1, TBXA2R, TRHR, XCR1
